Organism: Homo sapiens
Source: Enrichr library BioPlex 2017
Set type: proteins that physically interact with the named protein or belong to its complex
Resource: http://bioplex.hms.harvard.edu/

Genes (10):
ART3, B3GNT2, DKKL1, GAA, PTCH1, RALB, SERPINA6, TAFAZZIN, TMEM25, UBR2

Gene list: PAM
